Organism: Mus musculus
Source: Mouse Genome Informatics, Mammalian Phenotype annotations of single-gene genotypes

Genes whose perturbation gives this phenotype (2):
- Cat4 (dominant cataract 4): Cat4<Apcat1-2>/Cat4<+> PMID:3209064
- Pitx2 (paired-like homeodomain transcription factor 2): Pitx2<tm1Sac>/Pitx2<+> PMID:10498698; Pitx2<tm2Sac>/Pitx2<+> PMID:10498698

Phenotype: anisocoria
unequal size of pupils
Identifier: MP:0006240
Parent terms: is a abnormal pupil morphology
